microRNA set: CTNND2
Species: Homo sapiens
Database: miEAA, NPInter mature

microRNAs (45):
- hsa-miR-3182
- hsa-miR-26a-1-3p
- hsa-miR-1226-3p
- hsa-miR-4328
- hsa-miR-3138
- hsa-miR-664a-3p
- hsa-miR-448
- hsa-miR-26a-2-3p
- hsa-miR-545-3p
- hsa-miR-30d-3p
- hsa-miR-598-3p
- hsa-miR-342-3p
- hsa-miR-1914-3p
- hsa-miR-1276
- hsa-miR-377-3p
- hsa-miR-1193
- hsa-miR-760
- hsa-miR-1237-3p
- hsa-miR-296-3p
- hsa-miR-2116-3p
- hsa-miR-4279
- hsa-miR-193b-3p
- hsa-miR-29a-3p
- hsa-miR-492
- hsa-miR-532-3p
- hsa-miR-193a-3p
- hsa-miR-214-3p
- hsa-miR-337-3p
- hsa-miR-216a-3p
- hsa-miR-1257
- hsa-miR-3163
- hsa-miR-423-3p
- hsa-miR-30e-3p
- hsa-miR-223-3p
- hsa-miR-30a-3p
- hsa-miR-18b-3p
- hsa-miR-18a-3p
- hsa-miR-103a-2-5p
- hsa-miR-340-3p
- hsa-miR-653-5p
- hsa-miR-651-5p
- hsa-miR-548u
- hsa-miR-1278
- hsa-miR-3184-5p
- hsa-miR-487a-3p
